Therapeutic Target Database, clinical trial target

Drugs by highest clinical status
Phase 1: RGLS4326


Target: microRNA hsa-miR-17 (MIR17)
